# KMS18

Organism: Homo sapiens
Source: Enrichr library ARCHS4 Cell-lines
Set type: genes most highly and specifically expressed in a cell line or tissue across uniformly processed public RNA-seq samples
Resource: http://amp.pharm.mssm.edu/archs4

Genes (2395):
AANAT ABCD2 ABCG1 ABHD14A ABHD14B ABHD16B ABHD17AP1 ABHD17C ACAP1 ACBD4 ACKR2 ACSL5 ACSS1 ACTG1P10 ACTL10 ACVR1C ACY3 ADA ADAM22 ADAM28 ADAM5 ADAM8 ADAMTS15 ADAMTS17 ADCK5
ADCY1 ADCY7 ADD2 ADGRB1 ADGRE1 ADGRF3 ADGRF5P1 ADH5P4 ADM ADM2 ADM5 ADORA2A ADRA1A ADTRP AFG3L2P1 AGA AGAP2 AGBL3 AGGF1P2 AIFM1 AIM2 AK2P2 AKR1B1P4 ALDH16A1 ALDH1L2
ALDOAP1 ALDOAP2 ALDOB ALG1L10P ALG1L6P ALG1L9P ALG3 ALG5 ALOX12P2 ALOX5AP AMD1P3 AMIGO3 AMPD1 AMY1A AMY1B ANAPC1P1 ANKDD1A ANKFN1 ANKRD18DP ANKRD19P ANKRD20A1 ANKRD20A4P ANKRD20A7P ANKRD26P3 ANKRD28
ANKRD36BP2 ANKRD37 ANO5 ANO9 ANP32AP1 ANP32BP1 ANXA2P2 ANXA2R AOC1 AOC3 APOBEC3B APOBEC3G APOL3 AQP3 ARAP1 ARHGAP25 ARHGAP30 ARHGAP33 ARHGAP4 ARHGAP45 ARHGAP9 ARHGDIB ARHGEF3 ARHGEF38 ARHGEF9
ARID5A ARL11 ARMC2 ARMC5 ARMC6 ARPC4-TTLL3 ARPC5 ARPC5L ARSF ASB16 ASB2 ASIC5 ASMT ASPDH ASS1 ASS1P11 ASS1P12 ASS1P7 ATF4P3 ATF4P4 ATF5 ATF6B ATOX1 ATP13A1 ATP1A3
ATP5MC1 ATP5MGP2 ATP5MGP3 ATP6AP1 ATP6V1C2 ATP8B2 ATXN1 AVPR2 AZGP1 B2M B4GALT3 BACH2 BAK1P1 BANK1 BARX2 BATF BCAN BCAP31 BCAP31P2 BCAT2 BCL2 BCLAF1P1 BCLAF1P2 BDH1 BEX5
BFSP2 BGLAP BHLHA15 BHLHE41 BICDL2 BIK BIN2 BIN2P1 BLK BLNK BMF BMI1 BMP6 BMP8A BMP8B BMS1P21 BNIP3P11 BNIP3P17 BNIP3P22 BNIP3P24 BNIP3P29 BNIP3P9 BOLA2P2 BOP1 BPI
BRCC3 BRCC3P1 BRD7P2 BSPRY BST2 BTF3P10 BTG2 BTLA BTN2A2 BTN2A3P BTN3A1 BTN3A2 BTN3A3 BUD23 C1DP5 C1QL3 C1QTNF3 C1QTNF3-AMACR C1QTNF9B C2CD4D C4BPAP2 CABLES1 CACNA1C CACNG6 CACYBPP2
CALCRL CALHM1 CALHM3 CALML4 CAMK1D CAMSAP3 CAPN6 CARD11 CARD16 CARD17P CARMIL2 CASP1 CASP12 CASP1P2 CASP3 CASP8 CATSPERQ CBFA2T3 CBLN1 CBLN2 CBLN3 CBX1P2 CBX3P1 CBX3P2 CBX3P9
CBX7 CBY2 CCDC102A CCDC110 CCDC187 CCDC28A-AS1 CCDC39 CCDC69 CCDC88B CCL3 CCL3L1 CCL3L3 CCL4 CCL5 CCNB3 CCND2 CCND2P1 CCR1 CCR2 CCR3 CCSER1 CD2 CD200 CD244 CD27
CD28 CD300C CD300LD CD320 CD33 CD37 CD38 CD3E CD48 CD53 CD5L CD70 CD74 CD79B CD86 CD8B CDC42P6 CDC42SE2 CDCA4P1 CDH12P2 CDH17 CDH9 CDIP1 CDK10 CDK14
CDK2AP2P2 CDK3 CDKN2A CDKN2C CDON CDRT15 CEACAM21 CEACAM8 CELF2 CELF4 CEND1 CENPUP2 CEP295NL CERKL CFAP144P1 CFAP221 CFAP45 CFAP47 CFAP53 CFAP99 CFHR1 CFHR3 CFHR4 CFL1P5 CGAS
CHAC1 CHAC2 CHAF1A CHCHD2P2 CHCHD2P6 CHCHD2P9 CHCHD3P3 CHCHD7 CHEK1 CHEK2P2 CHID1 CHIT1 CHKB-CPT1B CHMP4C CHODL CHRAC1 CHRM3 CHRNA10 CHRNA6 CHST7 CHSY3 CIB3 CICP16 CICP17 CICP26
CIDEB CIITA CKLF CKLF-CMTM1 CLCNKA CLDN14 CLEC2D CLEC2L CLEC3B CLEC7A CLECL1 CLIC2 CLIC5 CLK2P1 CLN6 CLPP CLPTM1L CLUHP10 CLUHP4 CLUHP5 CMAHP CMC4 CMTM1 CNBD2 CNGB3
CNKSR2 CNN2P4 CNOT6L CNTN5 CNTNAP1 COL21A1 COL22A1 COL24A1 COL4A3 COL4A4 COL6A4P2 COL9A1 COL9A2 COMMD3 COMMD5 COMTD1 COPE CORO1A CORO7 COX17 COX5BP6 COX6A1P2 COX6CP2 COX7BP1 COX7CP1
COXFA4L2 CPA5 CPLANE2 CPNE5 CPNE6 CPSF1 CPVL CPXCR1 CPXM2 CR2 CRACR2A CRACR2B CREB5 CRHR2 CROCCP4 CRYBB1 CSAG1 CSF2RB CSNK1G2 CSPG4P13 CSPG4P5 CTAG1A CTAG1B CTAG2 CTBP1
CTBP2P1 CTBP2P6 CTDP1 CTHRC1 CTNNA2 CTRL CTSG CTSO CTSS CUL1P1 CUTA CX3CR1 CXCL10 CXCR3 CXCR4 CXXC1 CXXC4 CYBA CYBB CYC1 CYCSP41 CYCSP45 CYLD CYP26A1 CYP27B1
CYP2J2 CYP4F25P CYP4F29P CYP4F35P CYP4F60P CYP51A1P2 CYRIB CYTIP DACH2 DAPP1 DBH DBI DBIL5P2 DCC DCST1 DCT DDN DDO DDX28 DDX53 DECR2 DEF6 DENND1B DENND2C DENND2D
DENND3 DEPTOR DERL1 DERL3 DFFBP1 DGKG DGKZP1 DHFRP1 DHX40P1 DISP3 DKC1 DLGAP3 DLX6 DMRTA1 DMRTC1 DMRTC1B DNAH3 DNAJA1P2 DNAJA1P3 DNAJB11 DNAJC1 DNAJC5B DNASE1L2 DNASE2 DND1
DND1P1 DNLZ DNM1P38 DNPH1 DOC2GP DOCK10 DOCK2 DOCK8 DOHH DOK2 DPAGT1 DPEP3 DPM2 DPP10 DPY19L2P3 DPY19L2P4 DPY19L2P5 DRC2 DTNBP1 DUS1L DUS3L DUSP2 DUSP22 DUSP23 DUSP26
DUX4L16 DUX4L17 DUX4L18 DUX4L19 DUX4L26 DUX4L32 DUX4L34 DUX4L37 DUX4L50 DUX4L9 E2F2 E2F3 EAF2 EBLN1 ECM1P2 EEF1A1P10 EEF1A1P11 EEF1A1P12 EEF1A1P13 EEF1A1P14 EEF1A1P15 EEF1A1P19 EEF1A1P24 EEF1A1P28 EEF1A1P29
EEF1A1P36 EEF1A1P38 EEF1A1P4 EEF1A1P41 EEF1A1P42 EEF1A1P8 EEF1A1P9 EEF1B2P1 EEF1B2P2 EEF1B2P3 EEF1D EEF1DP1 EEF1DP4 EEF1DP8 EEF1E1P1 EFCAB10 EFL1P1 EGFEM1P EIF1 EIF1AXP1 EIF1P5 EIF1P7 EIF2AK3 EIF3EP1 EIF3FP1
EIF4BP3 EIF4BP6 EIF4BP7 EIF4E2P2 EIF4E3 EIF4EBP3 EIF4HP1 EIF5AP4 ELAVL2 ELF1 ELL2 ELL2P1 ELMO1 ELOCP28 EMB EMC10 EMD EML6 EMX1 ENAM ENKD1 ENPP4 ENPP5 ENPP7 ENPP7P1
ENPP7P2 ENTR1P1 EPB41L3 EPCAM EPDR1 EPHA10 EPHA6 EPS8L3 EPSTI1 ERAP1 ERAP2 ERC1 ERLEC1P1 ERMN ERN1 ERP29 ERP29P1 ERP44 ERVFRD-3 ESAM ESPNP ESRP1 ESRRAP2 ETV2 ETV7
EVI2A EVI2B EVPLL EXD1 EXD3 EXOSC4 EYA2 F2RL3 F8A3 FAAH2 FABP5 FABP5P1 FABP5P11 FABP5P7 FABP6 FAM111B FAM133A FAM133DP FAM149A FAM167A FAM170A FAM182B FAM185BP FAM186B FAM201B
FAM218A FAM25EP FAM27B FAM27E3 FAM30B FAM30C FAM32BP FAM3A FAM47A FAM78B FAM86GP FAM86HP FAM8A6P FAM91A3P FANCF FATE1 FAUP1 FBXL14 FBXL6 FBXL7 FBXL8 FBXO40 FCF1P2 FCGBP FCHO1
FCMR FCRL1 FCRL4 FDXACB1 FERMT3 FEZF1 FGD3 FGD5 FGD5P1 FGF21 FGF9 FGFR3 FGR FHIT FHL1 FKBP11 FKBP2 FKBP6 FLAD1 FLI1 FLT3LG FMNL1 FMO2 FMO4 FMO7P
FNBP1P1 FNDC8 FOSL1P1 FOXD4 FOXD4L1 FOXD4L3 FOXD4L4 FOXD4L5 FOXM1 FOXO3 FOXP2 FOXRED1 FPR2 FRG1DP FRG1EP FRG2 FRMD6 FRMPD4 FSCN2 FTCDNL1 FUNDC2P4 FXN FXYD5 G6PC3 GABRA3
GABRB2 GABRR2 GAGE12C GAGE12D GALNT13 GALNT14 GALNT18 GALNT3 GALNT8 GALR2 GAPDHP62 GAPDHP65 GAPDHP75 GAPDHS GARS1 GAS2 GAS6 GAS7 GATD1 GBP3 GCDH GCSAM GDF6 GDNF GEM
GFI1 GFRA1 GFRAL GGACT GGH GGT1 GGT2P GGT3P GGT4P GGTLC1 GGTLC2 GGTLC5P GHDC GIMAP2 GIMAP5 GIMAP6 GIMAP8 GINS4 GJB2 GLB1L2 GLCCI1 GLDC GLDCP1 GLI4 GLIPR1L1
GLIS1 GLYATL1B GLYATL1P1 GLYATL1P4 GLYCTK GMFG GMIP GMPPB GNAS GNG13 GNG7 GOLGA2P8 GOLGA6L3P GOLGA8EP GOLGA8G GOLGA8J GOLGA8S GOLGA8UP GP9 GPAA1 GPATCH11 GPATCH11P1 GPBAR1 GPC2 GPR132
GPR174 GPR25 GPR37 GPR63 GPRC5D GPRIN3 GPSM3 GRAMD1C GRAP GRIK4 GRINA GRK2 GRK6P1 GRM1 GRM3 GSDMA GSDMD GSPT2 GTPBP3 GTSF1 GUCY1A1 GUCY1B1 GUCY2F GUSB GUSBP4
GUSBP5 GUSBP8 GVINP1 GXYLT1P4 GXYLT1P5 GYPC H2AB3 H2AZP3 H2BC19P H2BW2 H3-5 H3C9P H3P16 HACD4 HAPLN3 HAUS6P3 HAUS7 HAX1 HBD HCFC1 HCG27 HCG4B HCG4P11 HCG4P7 HCLS1
HCRT HDAC7 HDAC9 HDGFP1 HDX HECW1 HELT HEMGN HERC2P7 HERPUD1 HES5 HES7 HEY2 HGH1 HHAT HIGD1AP1 HINT1 HIVEP3 HLA-A HLA-B HLA-C HLA-DMA HLA-DMB HLA-DOA HLA-DOB
HLA-DPA1 HLA-DPB1 HLA-DQA1 HLA-DQA2 HLA-DQB1 HLA-DRA HLA-DRB1 HLA-DRB2 HLA-DRB3 HLA-DRB4 HLA-DRB5 HLA-DRB8 HLA-E HLA-F HLA-G HLA-J HLA-K HLA-U HM13 HMCN2 HMGA1P1 HMGA1P2 HMGA1P5 HMGB1P1 HMGB1P11
HMGB1P16 HMGB1P28 HMGB1P37 HMGB1P39 HMGB1P44 HMGN1P17 HMGN1P26 HMGN1P30 HMGN1P35 HMGN1P37 HMGN2P11 HMGN2P17 HMGN2P24 HMGN2P25 HMGN2P34 HMGN2P4 HMGN5 HMSD HNF1B HNF4G HNRNPA1P1 HNRNPA1P12 HNRNPA1P21 HNRNPA1P25 HNRNPA1P26
HNRNPA1P27 HNRNPA1P28 HNRNPA1P32 HNRNPA1P35 HNRNPA1P38 HNRNPA1P4 HNRNPA1P53 HNRNPA1P56 HNRNPA1P58 HNRNPA1P60 HNRNPA1P64 HNRNPA1P67 HNRNPA1P7 HNRNPA1P70 HNRNPA1P71 HNRNPA1P72 HNRNPA1P8 HNRNPA3P10 HNRNPA3P12 HNRNPA3P13 HNRNPA3P3 HNRNPA3P4 HNRNPA3P5 HNRNPA3P6 HNRNPCP2
HNRNPKP1 HNRNPKP4 HNRNPLP2 HOMER3 HPCAL4 HPRT1 HSBP1P2 HSD11B2 HSF1 HSF4 HSH2D HSP90AA2P HSP90AB3P HSPA9P1 HSPB7 HSPD1P1 HTR1DP1 HTR2C HTR4 HUS1B HVCN1 HYLS1 ICAM2 ICAM3 ICOSLG
IDH3G IDS IDSP1 IFI16 IFI27L1 IFI30 IFIH1 IFITM4P IFNAR1 IFNAR2 IFNLR1 IFRD2 IGF1 IGFALS IGHA1 IGHA2 IGHG1 IGHG2 IGHG3 IGHG4 IGHGP IGKC IGKV1-33 IGKV1D-17 IGKV1OR2-108
IGLC1 IGLC2 IGLL1 IGLL3P IGLL5 IGLV1-36 IGLV1-41 IGLV1-50 IGLV1-51 IGLV6-57 IGSF11 IGSF9B IKBKB IKBKE IKBKGP1 IKZF1 IKZF3 IL10RA IL12A IL12RB1 IL15RA IL16 IL17C IL17D IL21R
IL22 IL23A IL23R IL24 IL26 IL27RA IL2RG IL36A IL4I1 IL6R ILDR1 ILDR2 IMPG1 INAVA INHBC INHBE INO80B-WBP1 INPP4A INTS6L IPO7P2 IQCB1 IQSEC1 IRAG2 IRAK1 IRF2
IRF4 IRF5 IRF8 IRS4 ISCA1P1 ISCA1P4 ISG20 ISL1 ITGA4 ITGA8 ITGAD ITGAL ITGAM ITGB7 ITM2A ITPKB IZUMO4 JAK3 JAKMIP2 JAZF1 JCHAIN JRK JSRP1 JTB KASH5
KBTBD8 KCNA2 KCNA3 KCNA6 KCNAB2 KCNB2 KCNC2 KCND2 KCNH4 KCNJ1 KCNJ11 KCNK12 KCNK9 KCNMB3P1 KCNN3 KCNQ1 KCNQ5 KCNS3 KCNT1 KCP KCTD8 KDF1 KEAP1 KHDC1 KHDRBS2
KHDRBS3 KIAA0040 KIAA0319 KIAA1217 KIF21B KIFC2 KIR3DL2 KIR3DX1 KIRREL3 KLF13 KLF15 KLF2 KLHDC9 KLHL31 KLHL6 KLRF2 KMO KRT18P63 KRT8P17 KRTAP5-1 KRTCAP2 L3MBTL4 LACC1 LAGE3 LAIR1
LAMP5 LAP3P2 LAPTM5 LAT LAT2 LAX1 LCN10 LCN8 LCN9 LCP1 LCP2 LDC1P LDHAP3 LDHAP4 LDHBP2 LDLRAD4 LDLRAP1 LEF1 LEFTY2 LEKR1 LENG9 LETM1 LHB LILRA2 LILRB3
LILRP2 LIMD1 LIME1 LINC00265-2P LINC00328-2P LINC00431 LINGO2 LINGO3 LIPE LMAN2 LOC102724594 LOXHD1 LOXL4 LPCAT4 LPIN1 LPXN LRMDA LRP2 LRRC14 LRRC14B LRRC24 LRRC26 LRRC3 LRRC37A4P LRRC4C
LRRC63 LRRIQ1 LSM7 LSR LTA LTB LTF LTO1P1 LURAP1L LY75 LY75-CD302 LY9 LY96 LYPD8 LYPLA1P3 MACC1 MACIR MACROD2 MAGEA1 MAGEA3 MAGEA6 MAGEB3 MAGEB6 MAGEC1 MAGEC2
MAGEC3 MAGEH1 MAP10 MAP2 MAP2K7 MAP3K14 MAP3K19 MAP3K7CL MAP4K1 MAPK13 MARCHF9 MARS2 MATN1 MATN4 MB21D2 MBD2 MBL1P MBLAC1 MBOAT1 MCRIP2 MCRIP2P1 MCTP2 MDFIC MDS2 ME2P1
ME3 MED10 MED22 MEF2C MEF2D MEI1 MEI4 MESD MFAP3L MFNG MFSD2A MFSD2B MFSD6 MGAT2 MGAT3 MICOS10P3 MIPEPP3 MIR1199 MKI67P1 MKX MLLT10P1 MLLT3 MLLT6 MMP16 MOB3A
MOG MORC1 MORF4L1P1 MOXD1 MPC1 MPPED2 MR1 MRGPRE MRGPRG MRM1 MROH1 MROH5 MROH9 MRPL1 MRPL12 MRPL15 MRPL23 MRPL34 MRPL3P1 MRPL4 MRPL45P1 MRPS31P4 MS4A4E MSTO1 MT1P1
MTATP8P1 MTATP8P2 MTCO2P12 MTCO3P12 MTCO3P22 MTCO3P44 MTDH MTMR1 MTMR10 MTMR8 MTND2P21 MTND2P5 MTND4P24 MTND4P9 MTND5P11 MTND6P3 MUC13 MYADML2 MYB MYBPC2 MYC MYDGF MYEOV MYH15 MYH7
MYLK3 MYO5BP2 MYO5BP3 MYRFL MYRIP MZB1 MZT2A N4BP2L1 NAA10 NAALADL1 NACA2 NACA3P NACAP7 NALF2 NAMPT NAMPTP1 NAP1L2 NAPRT NBEA NCALD NCAM1 NCAPGP1 NCF1 NCF1B NCF1C
NCKAP1L NDNF NDOR1 NDUFA11 NDUFAF4P1 NDUFAF6 NDUFB1P2 NDUFB4 NDUFB4P5 NDUFS6 NEK2P2 NEURL1 NEUROG3 NFATC1 NFATC2 NFE2L3 NFKB2 NFKBIE NFX1 NHERF1 NHLRC4 NHP2 NHP2P2 NINJ2 NKX2-5
NLGN4X NLRC5 NLRP1 NLRP11 NLRP2B NLRP4 NLRP5 NLRP7 NLRP9 NMD3P1 NME2P1 NMNAT1P1 NOBOX NOC2LP2 NOD2 NOL8 NPAS3 NPIPB15 NPIPB1P NPIPB6 NPIPB7 NPIPB9 NPM1P21 NPM1P25 NPM1P32
NPM1P46 NPM1P6 NR1D1 NR1I2 NRG2 NRG3 NRGN NRIP2 NRN1L NRROS NRTN NSD2 NSG2 NSUN5P2 NTHL1 NTRK2 NUDT11 NUDT8 NUFIP1P1 NUGGC NUP210 NUP210P1 NUP210P3 NUS1P1 NUS1P2
NUS1P3 NXPH1 NXPH4 OAS1 OAS2 OCSTAMP OLFM4 OMG OR2B4P OR2L9P OR2T32P OR2T8 OR2U2P OR2W3 OR4C6 OR6K1P OR7E12P OR7E22P OR7E55P OR7E7P OR7E83P ORAI2 ORC6 OSM OTUD6B
OVOL2 OXCT2 OXR1 P2RX1 P2RX5 P2RX7 P2RY10 P2RY11 P2RY8 P4HTM PABIR1 PABIR2 PABPC1 PABPC1P10 PABPC1P3 PABPC1P4 PABPC3 PACSIN1 PADI4 PAGE1 PAGE4 PAICSP4 PAIP1P1 PALM2AKAP2 PAOX
PAQR6 PARD6A PARM1 PARP10 PARP4P1 PASD1 PATE3 PAX5 PBOV1 PCDH8 PCDHA6 PCDHB15 PCDHB9 PDCD5P1 PDCD6IPP1 PDE1B PDE7A PDF PDLIM1P4 PDLIM3 PDZRN4 PEG3 PET117 PEX16 PEX2
PEX5L PFN1P1 PGAM1P10 PGGT1BP2 PGLYRP1 PHB1P13 PHB1P4 PHF20L1 PHGDH PI15 PIGM PIGT PIK3CG PILRA PIM2 PIP5K1B PIP5KL1 PKD1L1 PKHD1L1 PKIA PKP2 PLA2G4A PLAAT2 PLCL1 PLCL2
PLD4 PLEK PLEKHA3P1 PLEKHA8P1 PLEKHF1 PLEKHG4B PLEKHH3 PLGLB2 PLVAP PLXNC1 PM20D1 PM20D2 PMM2 PMS2P1 PMS2P10 PMS2P11 PMS2P5 PMS2P7 PMVK PNLIPP1 PNOC PNPLA7 PNRC2P1 POF1B POLD2
POLE3 POLR2KP1 POLRMTP1 POM121B PON1 POU2AF1 PPAN-P2RY11 PPARGC1A PPIAL4C PPIAL4D PPIAP1 PPIAP11 PPIAP14 PPIAP15 PPIAP2 PPIAP21 PPIAP22 PPIAP23 PPIAP24 PPIAP28 PPIAP29 PPIAP31 PPIAP33 PPIAP6 PPIAP7
PPIB PPP1R14BP2 PPP1R16A PPP1R16B PRDM1 PRDM12 PRDM13 PRDM2 PRDM5 PRDX4 PRELID1P1 PRELID1P4 PRELID3A PRKCQ PRKD3 PRKXP1 PROB1 PRORSD1P PROSER1 PRR13P5 PRR15 PRR15L PRR22 PRR25 PRR29
PRR34 PRRG2 PRSS16 PRSS2 PRSS55 PSD4 PSMA6P1 PSMA8 PSMB10 PSMB8 PSMB9 PSMC1P5 PSME2P2 PSPHP1 PTDSS1 PTGER4P2 PTGES2 PTMAP2 PTMAP8 PTP4A2P1 PTP4A3 PTPN22 PTPN6 PTPN7 PTPRCAP
PTPRD PTPRR PTPRT PTPRVP PUF60 PVRIG PXDNL PYCARD PYCR3 PYDC1 PYROXD2 QPCT QTRT1 RAB30 RAB36 RAB37 RAB39B RAB43 RAB9B RAC2 RAD1P1 RAI2 RANBP3L RANP6 RARRES2P1
RARRES2P4 RASA4 RASA4B RASA4CP RASA4DP RASAL3 RASGRP3 RASSF5 RASSF6 RAVER1 RBBP4P1 RBBP4P5 RBM11 RBM38 RCC2P8 RCCD1 RCSD1 RECQL4 REG1A RELB RELL2 REM2 REPIN1 RERGL RFPL4A
RFX5 RFXAP RGL1 RGL3 RGS1 RGS14 RGS16 RGS17P1 RHBDF2 RHBDL1 RHEBL1 RHOBTB2 RHOH RHOQP1 RHOQP2 RHOQP3 RHOT1P1 RIC3 RIMS2 RINL RIPK3 RMI1 RNASE10 RNASEH2B RND1
RNF122 RNF125 RNF126 RNF126P1 RNF133 RNF148 RNF2P1 RNGTT RNLS RNPS1P1 ROCK1P1 RORB RPL10 RPL10AP2 RPL10AP6 RPL10P1 RPL10P14 RPL10P15 RPL10P3 RPL12P16 RPL12P17 RPL12P19 RPL12P2 RPL12P23 RPL12P26
RPL12P27 RPL12P35 RPL12P9 RPL13AP2 RPL13AP20 RPL13AP5 RPL13AP7 RPL13P12 RPL14P1 RPL14P3 RPL14P5 RPL15P2 RPL15P20 RPL15P3 RPL18A RPL18AP16 RPL18AP3 RPL18AP7 RPL18AP8 RPL19P20 RPL21P1 RPL21P11 RPL21P119 RPL21P129 RPL21P2
RPL21P28 RPL21P39 RPL21P4 RPL21P43 RPL21P65 RPL21P75 RPL21P9 RPL22P22 RPL23AP12 RPL23AP18 RPL23AP3 RPL23AP49 RPL23AP51 RPL23AP57 RPL23AP65 RPL23AP74 RPL23AP75 RPL23AP95 RPL24P2 RPL24P4 RPL24P8 RPL26P19 RPL26P3 RPL26P30 RPL27AP
RPL29P12 RPL29P2 RPL29P23 RPL29P7 RPL30P15 RPL31P1 RPL31P3 RPL31P49 RPL31P63 RPL32P1 RPL32P31 RPL34P22 RPL34P34 RPL35AP4 RPL35P1 RPL35P4 RPL35P5 RPL36AP26 RPL37P1 RPL39P38 RPL3P12 RPL4P4 RPL4P5 RPL5P12 RPL5P15
RPL5P17 RPL5P24 RPL5P34 RPL6P27 RPL6P30 RPL7AP11 RPL7AP30 RPL7AP31 RPL7AP4 RPL7AP58 RPL7AP6 RPL7AP60 RPL7AP66 RPL7AP8 RPL7L1P1 RPL7P1 RPL7P15 RPL7P19 RPL7P20 RPL7P23 RPL7P26 RPL7P32 RPL7P36 RPL7P38 RPL7P42
RPL7P44 RPL7P47 RPL7P48 RPL7P50 RPL7P59 RPL7P6 RPL7P9 RPL8 RPL8P2 RPL9P25 RPL9P7 RPLP0P6 RPLP0P7 RPLP2P1 RPS10P2 RPS10P3 RPS15AP27 RPS15AP38 RPS15AP40 RPS15P5 RPS15P9 RPS17 RPS17P14 RPS17P2 RPS18P12
RPS20 RPS20P10 RPS20P14 RPS23P8 RPS26P15 RPS26P21 RPS26P31 RPS26P47 RPS26P56 RPS27P15 RPS27P23 RPS27P27 RPS28 RPS28P7 RPS2P55 RPS3AP26 RPS3AP35 RPS3AP44 RPS3AP47 RPS3AP5 RPS3AP54 RPS3AP6 RPS4XP13 RPS4XP16 RPS6
RPS7P1 RPS7P11 RPS7P3 RPS7P4 RPS7P8 RPSA2 RPSAP11 RPSAP12 RPSAP15 RPSAP19 RPSAP24 RPSAP27 RPSAP29 RPSAP33 RPSAP4 RPSAP41 RPSAP45 RPSAP47 RPSAP49 RPSAP5 RPSAP54 RPSAP55 RPSAP61 RPSAP69 RPSAP7
RPSAP70 RPSAP9 RRAGD RRBP1 RRS1 RSPH14 RSPH4A RTBDN RTL3 RTN3P1 RTP3 RTP4 RUFY3 RUNX2 RUNX3 S1PR2 SAMD12 SAMD7 SAMD9 SAMD9L SAPCD1 SARDH SCAMP3 SCML4 SCN2A
SCN3A SCNN1B SCNN1G SCPEP1 SCRIB SCX SDC1 SDK2 SDR42E1 SDR42E2 SEC11C SEC14L1 SEC14L1P1 SEC16B SEC61A1 SEC61B SEC63P1 SEL1L SELENOP SELENOS SELL SELPLG SEMA4A SEMA4D SEPTIN14P4
SEPTIN6 SERP1 SERPINI2 SESN1 SESN2 SETBP1 SETP12 SETP14 SETP9 SETSIP SF3B4 SFMBT2 SH2B2 SH2D3A SH2D3C SH3BGRL2 SH3GLB2 SHARPIN SHCBP1 SHISAL2A SHMT2 SHROOM3 SIDT1 SIGLEC22P SIGMAR1
SIM1 SIRT6 SKA2P1 SKAP1 SLA SLAIN1 SLAMF1 SLAMF7 SLC10A5 SLC15A2 SLC16A6P1 SLC16A7 SLC17A9 SLC1A4 SLC22A9 SLC25A26 SLC25A32 SLC25A4 SLC25A45 SLC25A52 SLC25A53 SLC25A5P1 SLC25A5P2 SLC28A3 SLC29A1
SLC33A2 SLC35C1 SLC36A3 SLC37A1 SLC38A5 SLC39A4 SLC43A1 SLC43A3 SLC46A3 SLC52A2 SLC5A11 SLC68A2P SLC6A5 SLC6A9 SLC7A5P1 SLC7A5P2 SLC9A9 SLC9C1 SLCO4A1 SLCO5A1 SLFN13 SLITRK2 SLX9P3 SMARCA2 SMCO1
SMIM10 SMIM10L2B SMIM17 SMIM22 SMIM31 SMIM35 SMPD2 SMPD3 SNAI3 SNAPC4 SNCAIP SNRPA1 SNRPB2 SNRPCP14 SNRPCP3 SNRPD2P1 SNRPEP4 SNRPGP10 SNTB1 SNURF SNX19P2 SNX20 SNX5P1 SOHLH2 SP140
SP3P SPACA3 SPAG6 SPAG8 SPATA24 SPATA31D1 SPATS2 SPCS1 SPCS2 SPCS2P1 SPCS2P4 SPCS3 SPDYE12 SPDYE17 SPIB SPINK2 SPINK5 SPNS3 SPPL2B SPRY3 SRGN SRM SRPRA SRPRB SRSF2
SSNA1 SSR2 SSR3 SSR4 SSR4P1 SSX1 SSX13P SSX4 SSX4B SSX5 SSX6P SSX7 SSX8P ST14 ST3GAL1 ST3GAL6 ST6GALNAC4 ST8SIA4 STAP2 STARD5 STARD6 STBD1 STIM1 STK10 STK17B
STPG2 STRBP STT3A STX11 SUB1 SUB1P1 SUB1P2 SUB1P4 SUCLG2P2 SULT1E1 SUMO2P1 SUMO2P20 SUSD3 SV2B SV2C SVIP SVOP SYCE1L SYCE2 SYNGR2 SYT1 SYT3 SYVN1 TAF4B TAF9P3
TAFA5 TAFAZZIN TAGAP TAGLN2P1 TAP1 TAPBP TAPBPL TARDBPP2 TAS1R3 TATDN1P1 TBC1D26 TBC1D27P TBC1D28 TBCAP3 TBPL2 TBX6 TCAF2P1 TCF19 TCF3 TCF3P1 TCHH TCIRG1 TCP11X1 TDO2 TDRD15
TEC TECPR1 TECR TEDC1 TENT5C TERT TEX12 TEX14 TEX14BP TEX22 TEX264 TEX9 TFAP4 TFEB THA1P THAP5P1 THEM5 THEM6 THEMIS THNSL2 THSD7B TICAM1 TIFA TIGD4 TIGD5
TIGIT TIMM13 TIPE2 TKTL1 TLDC2 TLK2P1 TLNRD1 TLR1 TLR7 TLR9 TM6SF1 TMC3 TMC8 TMCC3 TMCO1 TMCO4 TMCO5B TMED3 TMED9 TMEM108 TMEM109 TMEM129 TMEM132D TMEM175 TMEM178B
TMEM186 TMEM198 TMEM208 TMEM238 TMEM255A TMEM258 TMEM38A TMEM63A TMEM65 TMEM70 TMEM74 TMEM86A TMPRSS5 TMSB10P2 TMSB15A TMSB15B TMSB4X TMSB4XP1 TMSB4XP2 TMSB4XP8 TMX2P1 TNFAIP3 TNFAIP8 TNFRSF13B TNFRSF14
TNFRSF17 TNFRSF18 TNFSF10 TNFSF8 TNN TONSL TOP1P1 TOR2A TOR3A TOX2 TP53INP1 TPD52 TPI1P2 TPP2 TPRX1 TPT1 TPT1P13 TPT1P14 TPT1P3 TPT1P6 TPT1P9 TPTE TRAC TRAF3 TRAF3IP3
TRAM1 TRANK1 TRAPPC9 TRAT1 TRAV18 TRAV19 TREML2 TREX1 TREX2 TRGV1 TRGV2 TRGV3 TRGV4 TRGV5 TRGV5P TRIM26 TRIM31 TRIM34 TRIM40 TRIM58 TRIM60P18 TRIM72 TRIM74 TRMT61A TRPC2
TRPC3 TRPM1 TRPM2 TRPM8 TRPV5 TSEN15 TSHR TSHZ3 TSPAN33 TSSK5P TSSK6 TSTD1 TTC3P1 TTLL7 TUBB8P1 TUBBP1 TULP2 TUSC1 TVP23BP1 TXK TXLNB TXNDC11 TXNDC5 UBA52P5 UBA52P6
UBA52P7 UBALD2 UBBP1 UBD UBE2CP2 UBE2E1 UBE2E2 UBE2FP1 UBE2J1 UBE2L6 UBE2NP1 UBE2QL1 UBE2V1P2 UBE2V2P3 UCHL1 UCK2 UFSP2 UGT3A2 UNC13C UNC93B3 UNC93B4 UNC93B5 UPF3AP1 UPF3AP2 UPF3AP3
UQCRBP1 USP32P2 USP36 USP51 UTP23 UTP3 UTS2R VASH2 VAV1 VCX2 VDAC1P1 VDAC1P2 VDAC1P6 VDAC2P3 VDR VIL1 VILL VMAC VN1R1 VN1R107P VN1R81P VN1R83P VN1R96P VN1R9P VNN2
VOPP1 VPS28 VSIG2 VWA7 VWC2 WAS WASH3P WASH4P WBP2NL WDR64 WDR90 WDR97 WIPF1 WNT10A WNT10B WNT5B WNT6 WNT8B WNT9A WSCD1 WWC3 XCR1 XK XKR6 XPOTP1
XRCC3 XYLT1 YBX1P1 YBX1P2 YBX1P6 YTHDF2P1 YWHAEP7 YWHAZP2 YWHAZP3 YWHAZP5 YY2 ZACN ZBP1 ZBTB38 ZC2HC1B ZC3H3 ZCCHC18 ZDHHC12 ZDHHC14 ZDHHC23 ZFP92 ZFTRAF1 ZFYVE28 ZMAT1 ZMIZ2
ZMYND10 ZNF177 ZNF215 ZNF250 ZNF252P ZNF257 ZNF275 ZNF285BP ZNF296 ZNF34 ZNF408 ZNF414 ZNF415 ZNF479 ZNF582 ZNF598 ZNF671 ZNF676 ZNF681 ZNF682 ZNF696 ZNF7 ZNF706 ZNF707 ZNF709
ZNF723 ZNF726 ZNF727 ZNF733P ZNF763 ZNF775 ZNF804A ZNF826P ZNF835 ZNF98 ZNF99 ZNG1A ZNG1E ZNRF2P1 ZNRF2P2 ZP1 ZPBP2 ZSCAN18 ZXDA ZXDB
